Gene set: conical tooth
Species: Homo sapiens
Database: Harmonizome dataset HPO Gene-Disease Associations
Description: An abnormal conical form of the teeth, that is, a tooth whose sides converge or taper together incisally. (Human Phenotype Ontology, HP_0000698)
Link: http://compbio.charite.de/hpoweb/showterm?id=HP:0000698
Set type: phenotype
Association: gene-phenotype associations by mapping disease genes to disease phenotypes
Measurement: association by data aggregation

Genes (15):
FGFR3, EVC, DHODH, TP63, B3GLCT, CCBE1, FGF10, EDA, NECTIN4, WNT10A, FGF3, SATB2, FGFR2, NFKBIA, IKBKG
